Organism: Macaca mulatta
Source: Gene Ontology annotations
Aspect: biological process
Evidence codes: IEA electronic annotation

Genes annotated directly: involved in, IEA (4):
- CCL19 (C-C motif chemokine ligand 19)
- CCL21 (C-C motif chemokine ligand 21)
- CCR7 (C-C motif chemokine receptor 7)
- ABL1 (ABL proto-oncogene 1, non-receptor tyrosine kinase)

GO term: positive regulation of phospholipase C/protein kinase C signal transduction
Any process that activates or increases the frequency, rate or extent of phospholipase C/protein kinase C signal transduction.
Identifier: GO:0141214
Synonyms: positive regulation of PLC/PKC signal transduction
Parent terms: is a positive regulation of intracellular signal transduction
Regulates: positively regulates phospholipase C/protein kinase C signal transduction
